# gastric inhibitory peptide signaling pathway

Organism: Mus musculus
Source: Gene Ontology annotations
Aspect: biological process
Evidence codes: IEA electronic annotation; ISO sequence orthology

A G protein-coupled receptor signaling pathway initiated by gastric inhibitory peptide (GIP) binding to its receptor on the surface of a target cell, and ending with the regulation of a downstream cellular process, e.g. transcription.

Genes annotated directly (2):
- Gip (gastric inhibitory polypeptide): involved in, IEA; ISO
- Gipr (gastric inhibitory polypeptide receptor): involved in, ISO; IEA

Identifier: GO:0038192
Synonyms: gastric inhibitory polypeptide receptor signaling pathway; GIP signaling; glucose-dependent insulinotropic polypeptide signaling
Parent terms: is a G protein-coupled receptor signaling pathway
